Organism: Rattus norvegicus
Source: Rat Genome Database Pathway Ontology annotations
Evidence codes: IEA electronic annotation

Genes annotated directly: IEA from KEGG (28):
Ugt2b37, Aldh1b1, Aldh1a7, Ugt2a1, Aldh3a2, Ugt2a3, Aldh1a1, Dhdh, Ugp2, Ugt2b, Gusb, Ugdh, Aldh2, Ugt1a2, Rpe, Xylb, Ugt2b1, Ugt1a1, Akr1b1, Ugt1a7c, Ugt1a5, Kl, Ugt1a8, Ugt1a3, Ugt1a6a,
Dcxr, Cryl1, Ugt1a9

Pathway: pentose and glucuronate interconversion pathway
The series or metabolic reactions involved in the interconversions of the monosaccharide pentose and glucuronate, the salts or esters of glucuronic acid, as depicted in the KEGG diagram.
Identifier: PW:0000188
Parent terms: is a carbohydrate metabolic pathway
